Organism: Homo sapiens
Source: GenCC gene-disease validity submissions

Genes (1):
- GNAL (G protein subunit alpha L): definitive (autosomal dominant, Ambry Genetics); strong (autosomal dominant, Genomics England PanelApp); strong (autosomal dominant, Labcorp Genetics (formerly Invitae)) PMID:23222958 PMID:23449625; supportive (autosomal dominant, Orphanet) PMID:23222958; 1 more

Disease: dystonia 25
Identifier: MONDO:0014033
